Phenotype: Panic attack
Species: Homo sapiens
Database: Human Phenotype Ontology gene annotations
Description: A sudden episode of intense fear in a situation where there is no danger or apparent cause.
Identifier: HP:0025269
Parent terms: is a Anxiety

Genes with this phenotype in their diseases (55):
- ATRX (ATRX chromatin remodeler): Cushing disease (ORPHA:96253, very rare)
- BRAF (B-Raf proto-oncogene, serine/threonine kinase): Cushing disease (ORPHA:96253, very rare)
- CDH23 (cadherin related 23): Cushing disease (ORPHA:96253, very rare)
- CDKL5 (cyclin dependent kinase like 5): Atypical Rett syndrome (ORPHA:3095, occasional)
- CDKN2A (cyclin dependent kinase inhibitor 2A): Adrenocortical carcinoma (ORPHA:1501, frequent)
- CIZ1 (CDKN1A interacting zinc finger protein 1): Adult-onset cervical dystonia, DYT23 type (ORPHA:420492, occasional)
- CREBBP (CREB binding lysine acetyltransferase): Rubinstein-Taybi syndrome due to 16p13.3 microdeletion (ORPHA:353281, frequent); Rubinstein-Taybi syndrome due to CREBBP mutations (ORPHA:353277, frequent)
- CTNNB1 (catenin beta 1): Adrenocortical carcinoma (ORPHA:1501, frequent)
- DLST (dihydrolipoamide S-succinyltransferase): Hereditary pheochromocytoma-paraganglioma (ORPHA:29072, occasional)
- DNAJC6 (DnaJ heat shock protein family (Hsp40) member C6): Young-onset Parkinson disease (ORPHA:2828, occasional)
- DNMT3A (DNA methyltransferase 3 alpha): Sporadic pheochromocytoma/secreting paraganglioma (ORPHA:276621, occasional)
- DRD2 (dopamine receptor D2): Myoclonus-dystonia syndrome (ORPHA:36899, frequent)
- EP300 (EP300 lysine acetyltransferase): Rubinstein-Taybi syndrome due to EP300 haploinsufficiency (ORPHA:353284, frequent)
- EPAS1 (endothelial PAS domain protein 1): Sporadic pheochromocytoma/secreting paraganglioma (ORPHA:276621, occasional)
- FH (fumarate hydratase): Hereditary pheochromocytoma-paraganglioma (ORPHA:29072, occasional)
- GABBR2 (gamma-aminobutyric acid type B receptor subunit 2): Atypical Rett syndrome (ORPHA:3095, occasional)
- HTRA2 (HtrA serine peptidase 2): Young-onset Parkinson disease (ORPHA:2828, occasional)
- KCNN2 (potassium calcium-activated channel subfamily N member 2): neurodevelopmental disorder with or without variable movement or behavioral abnormalities (OMIM:619725, 1/10)
- KCTD17 (potassium channel tetramerization domain containing 17): Myoclonus-dystonia syndrome (ORPHA:36899, frequent)
- KIF1B (kinesin family member 1B): Hereditary pheochromocytoma-paraganglioma (ORPHA:29072, occasional)
- LRRK2 (leucine rich repeat kinase 2): Young-onset Parkinson disease (ORPHA:2828, occasional)
- MAX (MYC associated transcriptional regulator X): Hereditary pheochromocytoma-paraganglioma (ORPHA:29072, occasional)
- MDH2 (malate dehydrogenase 2): Hereditary pheochromocytoma-paraganglioma (ORPHA:29072, occasional)
- MECP2 (methyl-CpG binding protein 2): Atypical Rett syndrome (ORPHA:3095, occasional)
- NF1 (neurofibromin 1): Hereditary pheochromocytoma-paraganglioma (ORPHA:29072, occasional)
- NR3C1 (nuclear receptor subfamily 3 group C member 1): Cushing disease (ORPHA:96253, very rare)
- NTNG1 (netrin G1): Atypical Rett syndrome (ORPHA:3095, occasional)
- PARK7 (Parkinsonism associated deglycase): Young-onset Parkinson disease (ORPHA:2828, occasional)
- PINK1 (PTEN induced kinase 1): Young-onset Parkinson disease (ORPHA:2828, occasional)
- PODXL (podocalyxin like): Young-onset Parkinson disease (ORPHA:2828, occasional)
- PRKAR1A (protein kinase cAMP-dependent type I regulatory subunit alpha): Adrenocortical carcinoma (ORPHA:1501, frequent)
- PRKN (parkin RBR E3 ubiquitin protein ligase): Young-onset Parkinson disease (ORPHA:2828, occasional)
- RET (ret proto-oncogene): Hereditary pheochromocytoma-paraganglioma (ORPHA:29072, occasional); Sporadic pheochromocytoma/secreting paraganglioma (ORPHA:276621, occasional)
- SDHA (succinate dehydrogenase complex flavoprotein subunit A): Hereditary pheochromocytoma-paraganglioma (ORPHA:29072, occasional)
- SDHAF2 (succinate dehydrogenase complex assembly factor 2): Hereditary pheochromocytoma-paraganglioma (ORPHA:29072, occasional)
- SDHB (succinate dehydrogenase complex iron sulfur subunit B): Hereditary pheochromocytoma-paraganglioma (ORPHA:29072, occasional); Sporadic pheochromocytoma/secreting paraganglioma (ORPHA:276621, occasional)
- SDHC (succinate dehydrogenase complex subunit C): Hereditary pheochromocytoma-paraganglioma (ORPHA:29072, occasional)
- SDHD (succinate dehydrogenase complex subunit D): Hereditary pheochromocytoma-paraganglioma (ORPHA:29072, occasional); Sporadic pheochromocytoma/secreting paraganglioma (ORPHA:276621, occasional)
- SGCE (sarcoglycan epsilon): Myoclonus-dystonia syndrome (ORPHA:36899, frequent); myoclonic dystonia 11 (OMIM:159900, 4/37)
- SLC25A11 (solute carrier family 25 member 11): Hereditary pheochromocytoma-paraganglioma (ORPHA:29072, occasional)
- SMC1A (structural maintenance of chromosomes 1A): Atypical Rett syndrome (ORPHA:3095, occasional)
- SNCA (synuclein alpha): Young-onset Parkinson disease (ORPHA:2828, occasional)
- SPART (spartin): Autosomal recessive spastic paraplegia type 20 (ORPHA:101000, occasional)
- SPECC1L (sperm antigen with calponin homology and coiled-coil domains 1 like): Teebi hypertelorism syndrome 1 (OMIM:145420, 1/2)
- SYNJ1 (synaptojanin 1): Young-onset Parkinson disease (ORPHA:2828, occasional)
- TERT (telomerase reverse transcriptase): Adrenocortical carcinoma (ORPHA:1501, frequent)
- TMEM127 (transmembrane protein 127): Hereditary pheochromocytoma-paraganglioma (ORPHA:29072, occasional)
- TOR1A (torsin family 1 member A): Myoclonus-dystonia syndrome (ORPHA:36899, frequent)
- TP53 (tumor protein p53): Cushing disease (ORPHA:96253, very rare); Adrenocortical carcinoma (ORPHA:1501, frequent)
- UCHL1 (ubiquitin C-terminal hydrolase L1): Young-onset Parkinson disease (ORPHA:2828, occasional)
- USP48 (ubiquitin specific peptidase 48): Cushing disease (ORPHA:96253, very rare)
- USP8 (ubiquitin specific peptidase 8): Cushing disease (ORPHA:96253, very rare)
- VHL (von Hippel-Lindau tumor suppressor): Hereditary pheochromocytoma-paraganglioma (ORPHA:29072, occasional); Sporadic pheochromocytoma/secreting paraganglioma (ORPHA:276621, occasional)
- VPS13C (vacuolar protein sorting 13 homolog C): Young-onset Parkinson disease (ORPHA:2828, occasional)
- ZNRF3 (zinc and ring finger 3): Adrenocortical carcinoma (ORPHA:1501, frequent)
